Organism: Homo sapiens
Source: Human Protein Atlas

Genes (40):
ACTA2 ACTG2 ALKAL2 AMIGO2 ANKRD34C ATP10A CACNA1A CCL21 CNN1 CSDC2 DACT3 FLNA HTR1B ITGA8 ITIH3 KCNAB1 KCNMB1 LGR6 LRRC10B LRRC4B MYH11 MYL9 MYLK MYO3A MYOCD
NKD1 NPY1R NTRK3 OR51E2 PKHD1L1 PPP1R14A PRDM16 RBPMS2 RERGL SBSPON SCUBE3 SUSD5 TAGLN TFF3 TMEM51

Gene class: Skeletal muscle - Smooth muscle cells (cell type enriched in tissue)
